Organism: Mus musculus
Source: Alliance of Genome Resources disease annotations
Evidence codes: IEA electronic annotation

Associated genes (14):
- Cd93 (CD93 antigen): marker via orthology, IEA based on CD93 (Hsa)
- Mir181b-1 (microRNA 181b-1): marker via orthology, IEA based on MIR181B1 (Hsa)
- Mycbp2 (MYC binding protein 2, E3 ubiquitin protein ligase): marker via orthology, IEA based on MYCBP2 (Hsa)
- Emcn (endomucin): marker via orthology, IEA based on EMCN (Hsa)
- Ptprb (protein tyrosine phosphatase receptor type B): marker via orthology, IEA based on PTPRB (Hsa)
- Flt4 (FMS-like tyrosine kinase 4): marker via orthology, IEA based on FLT4 (Hsa)
- Mir221 (microRNA 221): marker via orthology, IEA based on MIR221 (Hsa)
- Cd34 (CD34 antigen): marker via orthology, IEA based on CD34 (Hsa)
- Robo4 (roundabout guidance receptor 4): marker via orthology, IEA based on ROBO4 (Hsa)
- Mir222 (microRNA 222): marker via orthology, IEA based on MIR222 (Hsa)
- Kdr (kinase insert domain protein receptor): marker via orthology, IEA based on KDR (Hsa)
- Cdh5 (cadherin 5): marker via orthology, IEA based on CDH5 (Hsa)
- Atp6v0c (ATPase, H+ transporting, lysosomal V0 subunit C): implicated via orthology, IEA based on ATP6V0C (Hsa)
- Flt1 (FMS-like tyrosine kinase 1): marker via orthology, IEA based on FLT1 (Hsa)

Further genes annotated to more specific terms (36):
Camk2n1, Trp53, Xrcc1, Braf, Nras, Thrb, Habp2, Ret, Srgap1, Lef1, Brd4, Atm, Tpm3, Rxrg, Cdh1, Foxe1, Kmt2d, Ccnd1, Runx3, Myc, Minpp1, Prlr, Pten, Hras, Nkx2-1,
Cbx7, Plau, Rrs1, Cat, Rap1gap, Ndufa13, Ctnnb1, Prkar1a, Psmb9, Timm44, Wdr3

Disease: thyroid gland carcinoma
A thyroid gland cancer that has material basis in epithelial cells.
Identifier: DOID:3963
Synonyms: thyroid carcinoma; thyroid carcinomas; thyroid head and neck cancer
Parent terms: is a thyroid cancer; is a carcinoma
Child terms with annotated genes: anaplastic thyroid carcinoma (1); thyroid gland adenocarcinoma (34); medullary thyroid carcinoma (2)
